# T52-Hippocampus Consensus

Organism: Rattus norvegicus
Source: Enrichr library MoTrPAC 2023
Set type: genes responding to endurance training in rat tissues
Resource: https://motrpac-data.org/

Genes (244):
Rnf111, Nipal3, Ryr1, Acap3, Hcrt, Robo3, Il6r, Epha8, Gpbp1l2, S100b, Gaa, Rps3a, Timp2, Cfap65, Slc16a14, Cfap58, Ciart, Hhatl, Podxl2, Ret, Tspan9, Slit3, Mlc1, Neurod4, Nmb,
Cacna2d2, Ntrk2, Slc8a2, Ppp1r17, Plxnd1, Fam107a, Hsd17b12, Vwa3a, Npy, Pld5, Olfm1, Cplx4, Rpl21, Slc24a4, Brinp2, Atp7b, Sowaha, Mpp2, Myom3, Smim17, Sik1, Fyb1, Fxyd7, Calcr, Opalin,
Slc20a1, Mapkbp1, Kcnh6, Frmd5, Grk1, Bsx, Gas7, Mapk15, Cxxc4, Gngt2, Alox15, Anxa11, Dnm3, Plekhh2, Dgat2, Tmem259, Dagla, Tph1, Tbl1x, Epha7, Xkr8, Chrna3, Rap2a, Prss12, Slc30a3,
Med15, Hcn4, Best1, C3, Rimbp2, Cfap263, AABR07026032.3, Loxl1, Fam98c, Pnisr, Gpr153, Ncor2, Cntn6, Smad3, Calb1, Hif3a, Exph5, Ddc, Mas1, Hip1r, Tlk1, Nadk2, Spag6l, Plvap, Atp2b2,
Lonrf3, Col24a1, Slc39a4, Foxk2, Srf, Relt, Slc17a6, Baz1b, Adrb1, Mpped2, Marveld2, Crem, Atp8b5, Gem, Klhl26, Kmt5b, Irf7, Ppp1r1a, Kctd4, Scd2, LOC100911776, Crym, Inpp5j, Trpm1, Mpnd,
Cherp, Mgam, Wnt10a, Impg2, Pitpnm2, Btbd16, Phyhip, Grin2d, Strn4, Gnb3, Syt7, Tpm3, Ogdh, Fabp7, Pdzd2, Tmem229a, Qdpr, Aanat, Ldlr, Pea15, Enc1, Cngb1, Limd2, Lhx4, Zbtb18,
Lpl, Sorbs2, Plk5, Ak7, Acot11, Mast3, Prss56, Casz1, Armh4, Dcakd, Ndrg2, Napa, Gch1, Nkx2-1, Scn5a, Maob, Krt19, Asmt, Mid1ip1, Jph1, Islr2, Slc24a1, Hprt1, Mapk6, Vwa5al1,
Gda, Ca11, Ccdc60, Lzts3, Baiap2, Arhgap36, Kcnip1, Klhl14, Stat5b, Usf3, AABR07028615.1, Gemin2, Emx1, Csdc2, Bcas1, Pde1a, Trhr, Fam131c, Ncdn, Padi2, Mvb12b, Hapln4, Rab40b, Trim46, Cyb561,
AABR07028902.1, Smim48, Myb, Mat2a, AABR07072449.1, Mpp4, Tmtc1, Chrnb4, Kcnk12, Mrtfa, Reln, Arhgap24, Mospd1, Pgbd5, Tigar, Erbb3, Myo16, Hr, Dner, Wdr6, Tnfrsf25, Medag, Taf15, Nkx6-2, Ppl,
C1qa, Crb1, Megf10, Bace2, Fbn1, Grhl1, Adam15, Camkk1, Stx6, Adpgk, Ntf3, Rpl13a, Gnat2, Slc5a8, Rhov, Gpr37l1, RT1-DMb, Lcp1, Fat4
